Disease: autosomal recessive spinocerebellar ataxia 24
Species: Rattus norvegicus
Database: Alliance of Genome Resources disease annotations
Description: An autosomal recessive cerebellar ataxia that has material basis in homozygous or compound heterozygous mutation in the UBA5 gene on chromosome 3q22.1.
Identifier: DOID:0111615
Synonyms: SCAR24
Parent terms: is a autosomal recessive cerebellar ataxia
Evidence codes: IEA electronic annotation

Associated genes (1):
- Uba5 (ubiquitin-like modifier activating enzyme 5): implicated via orthology, IEA based on UBA5 (Hsa), Uba5 (Dme)
